Organism: Danio rerio
Source: Gene Ontology annotations
Aspect: biological process
Evidence codes: IGI genetic interaction; IMP mutant phenotype

Genes annotated directly (2):
- camk2g1 (calcium/calmodulin dependent protein kinase II gamma 1): involved in, IGI with ZFIN:ZDB-GENO-210226-2, ZFIN:ZDB-MRPHLNO-100823-11 PMID:32165308; IMP PMID:32165308
- pi4kb (phosphatidylinositol 4-kinase, catalytic, beta): acts upstream of or within, IMP PMID:34469896

GO term: pronephros structural organization
The process that contributes to the act of creating the structural organization of the pronephros. This process pertains to the physical shaping of a rudimentary structure. In mammals, the pronephros is the first of the three embryonic kidneys to be established and exists only transiently. In lower vertebrates such as fish and amphibia, the pronephros is the fully functional embryonic kidney and is indispensable for larval life.
Identifier: GO:0072118
Synonyms: pronephric kidney structural organization; pronephros structural organisation
Parent terms: is a anatomical structure arrangement; part of pronephros morphogenesis
